# non-obstructive hydrocephaly

Organism: Mus musculus
Source: Mouse Genome Informatics, Mammalian Phenotype annotations of single-gene genotypes

abnormal cerebrospinal fluid absorption where there is no obstruction to fluid flow in the ventricular system

Genes whose perturbation gives this phenotype (10):
- Foxc1 (forkhead box C1): Foxc1<ch>/Foxc1<ch>
- Gfap (glial fibrillary acidic protein): Gfap<tm1Ldtk>/Gfap<tm1Ldtk> PMID:8893019
- Odad3 (outer dynein arm docking complex subunit 3): Odad3<tm1b(EUCOMM)Hmgu>/Odad3<tm1b(EUCOMM)Hmgu> PMID:31383820
- Stk36 (serine/threonine kinase 36): Stk36<tm1Fjs>/Stk36<tm1Fjs> PMID:16055717
- E2f5 (E2F transcription factor 5): E2f5<tm1Dli>/E2f5<tm1Dli> PMID:9553039
- p23-ST1: p23-ST1/p23-ST1 PMID:19924295
- Add1 (adducin 1): Add1<tm1Llp>/Add1<tm1Llp> PMID:18723693
- Trp73 (transformation related protein 73): Trp73<tm1Fmc>/Trp73<tm1Fmc> PMID:10716451
- Dnaaf5 (dynein, axonemal assembly factor 5): Dnaaf5<em1Slb>/Dnaaf5<em1Slb> PMID:37104040; Dnaaf5<em1Slb>/Dnaaf5<em2Slb> PMID:37104040
- Ptpn20 (protein tyrosine phosphatase, non-receptor type 20): Ptpn20<em1Mmsk>/Ptpn20<em1Mmsk> PMID:35658898

Identifier: MP:0001893
Synonyms: Communicating Hydrocephalus; communicating hydrocephaly
Parent terms: is a hydrocephaly
